OMIM Gene-Disease Associations
Organism: Homo sapiens
Source: Harmonizome
Disease- or phenotype-causing gene mutations for heritable human diseases or phenotypes curated from biomedical publications

ME2 ({epilepsy, idiopathic generalized, susceptibility to})
FKRP (muscular dystrophy-dystroglycanopathy (congenital with or without mental retardation), type b, 5)
PEX7 (peroxisome biogenesis disorder 9b)
COL1A2 (ehlers-danlos syndrome, cardiac valvular form)
FUT2 ({norwalk virus infection, resistance to})
DFNA18 (deafness, autosomal dominant 18)
KCNQ3 (seizures, benign neonatal, type 2)
ETL4 (epilepsy, familial temporal lobe, 4)
COASY (neurodegeneration with brain iron accumulation 6)
TG, ZFAT ({autoimmune thyroid disease, susceptibility to, 3})
FKBP14 (ehlers-danlos syndrome with progressive kyphoscoliosis, myopathy, and hearing loss; Ehlers-Danlos syndrome, kyphoscoliotic and deafness type (EDKDT) is a form of Ehlers-Danlos syndrome (EDS; see this term), characterized by severe kyphoscolosis in conjunction with sensorineural hearing impairment and normal urinary pyridinoline excretion. (Orphanet Rare Disease Ontology, Orphanet_300179))
MYH7 (cardiomyopathy, familial hypertrophic, 1)
FGFR3 (cervical cancer, somatic)
IYD (thyroid dyshormonogenesis 4)
CELIAC7 ({celiac disease, susceptibility to, 7})
MED12 (ohdo syndrome, x-linked)
KIF1B (charcot-marie-tooth disease, type 2a1)
MYMY4 (moyamoya disease 4)
GSR (hemolytic anemia due to glutathione reductase deficiency)
TSPEAR (deafness, autosomal recessive 98)
DSC2 (arrhythmogenic right ventricular dysplasia 11 with mild palmoplantar keratoderma and woolly hair)
CFTDX (myopathy, congenital, with fiber-type disproportion, x-linked)
COL9A3 (epiphyseal dysplasia, multiple, with myopathy)
GATA4 (atrial septal defect 2)
PLCD1 (nail disorder, nonsyndromic congenital, 3, (leukonychia))
NR5A1 (premature ovarian failure 7)
PAPSS2 (brachyolmia 4 with mild epiphyseal and metaphyseal changes)
DIH1 (hernia, congenital diaphragmatic 1)
CFC1 (heterotaxy, visceral, 2, autosomal)
FBN1 (weill-marchesani syndrome 2, dominant)
